# liver sinusoid endothelial cell, liver

Organism: Homo sapiens
Source: Human Reference Atlas ASCT+B tables
Organ: liver
References: https://doi.org/10.3748/wjg.v12.i34.5429

Gene markers (2):
endoglin PECAM1

Protein markers (3):
CD34, PECAM1, ENG

Located in: hepatic sinusoid
